Phenotype: auxotrophy (serine)
Organism: Saccharomyces cerevisiae S288C
Source: Saccharomyces Genome Database phenotype annotations
Parent terms: is a auxotrophy

Genes whose perturbation gives this phenotype (2):
- SER1 (O-phospho-L-serine:2-oxoglutarate transaminase): reduction of function, classical genetics, glucose medium, serine auxotrophy is not observed with ethanol as carbon source PMID:1326413; reduction of function, classical genetics, glucose medium, mutant can grow slowly on acetate medium in the absence of serine PMID:4333378; null, classical genetics PMID:32845888
- SER2 (phosphoserine phosphatase): reduction of function, classical genetics, glucose medium, serine auxotrophy is not observed with ethanol as carbon source PMID:1326413; reduction of function, classical genetics, glucose medium, mutant can grow slowly on acetate medium in the absence of serine PMID:4333378; null, classical genetics PMID:32845888
